# ZNF577 (zinc finger protein 577)

Organism: Homo sapiens
Source: ChEA3 tissue library, fibroblast
Content: genes co-expressed with the factor in samples of this tissue

Co-expressed genes (300):
MTHFR, PRG2, ZBP1, RHBG, NPAP1P2, L3MBTL4, MTCO1P53, CD38, UPB1, PNISR, MTND2P24, POLR3K, EEF1DP3, LAX1, RP11-1109M24.13, SYT17, APEX2, CCNP, NAP1L6P, UROS, HES2, RP4-796I17.5, LAG3, LAMC3, ZNF587B,
TBC1D20, SLC9A4, PRKCZ, SLC25A41, MAGEA10, AC113404.1, NICN1, ZNF101, CLDN19, CTD-2528L19.3, GALNT9, HEATR4, DOCK8-AS1, BIVM, RP11-820K3.3, NEDD8-MDP1, KCNT1, WDR59, RP11-574E24.3, FYB2, EFCAB5, SLC37A3, LILRA2, RADIL, POLR2M,
COQ4, HNF4G, DNAAF10, PSMB7, TMEM116, VAX1, ANG, GIMAP2, CASQ1, HGSNAT, ZNF704, CRYGS, RP11-542C16.2, OR10V3P, SVOP, BTNL9, FHIP2A, PADI4, DGCR8, PEX16, UNGP1, PCDH11Y, RP11-209M4.1, ZBTB35, ADGRF2P,
PHF12, OLA1P2, TBX19, ZNF575, SLC19A4P, KCNAB3, SEPTIN14P21, KLB, NMNAT1, TMC7, RP4-654C18.1, KREMEN1, RP11-243J16.8, PLA2G6, GEMIN6, NUFIP1, SLC35G5, RP11-224O19.4, GOLGA8B, CCZ1B, EEF1B2P8, STEEP1, F8A1, GPR65, AGPAT4,
FBXO46, SPMIP8, LRTM2, TOX3, SERBP1P1, GSDMA, APOBEC3A, TESC, ERICH3, DHFR2, SLAMF6, RPL35P6, PCDHA9, NIBAN3, RP11-58E21.1, C19orf25, RP11-697N18.3, CLNK, RPSAP36, HNRNPA1P5, CCDC30, STX8, EIF1AD, AD000671.6, CNGA1,
PLEKHG3, RP11-608O8.2, SLC3A1, RP11-428G5.7, MALSU1, ACSBG1, DTWD1, RUSC1, BRCA1, MAST1, MYO18A, HSPD1P6, RP11-1396O13.2, TAC4, DENND4C, IQANK1, OR7E94P, PTK6, MIA2, PALM, FANCE, WDR73, MGC2752, RP11-809N15.3, RBM3,
SSX5, SLA2, RSU1P2, SPG7, WDR7, PRKY, CEP135, MAX, PLA2G4E, MC2R, ATP2B2, RP11-331G2.6, ZNF644, APELA, CAB39P1, CTD-2192J16.17, KIAA1614, IL12RB1, KLF5, NUDT6, NLRP8, PDHX, RP11-791G16.2, RP11-271K11.6, ZNF670-ZNF695,
MRPL48, TMEM145, SH2D3A, PRDM15, PLA2G2C, ZNF232, AARD, BICRA, SUN3, ZBTB3, PRKXP1, EXO5, NME6, RP11-1109M24.14, KCNG4, AKIRIN1P1, UVSSA, BHMT2, BORCS7, ELAVL2, SCN1A, ANKRD26, ADGRD2, B3GALT5, ICAM2,
CEACAM8, RP11-570L14.1, RPL21P122, CCDC122, EXOC3L4, SRL, ARHGAP42P5, KCTD19, ARHGAP42P4, ENPP7P3, ASCC3, TUBB4A, CDC20B, XRN2, OCLN, BCAM, ZNF292, ATP5MF, COL9A1, MYL10, RP13-1056D16.2, DNAJC12, CCDC28A-AS1, CRACR2A, ELMOD3,
LSAMP, UBE2L5, ABO, MED15P9, NBPF11, RP1-217P22.2, LRRC25, GSTT4, SDE2, SENP8, OTUD6A, ATP6V0D2, KCNK10, TUBB8P2, BDH1, STKLD1, PRKN, PTCD2, RSPO1, CALM1, RPL26P19, DNAH17, PCDH11X, LRRC36, ZNF829,
RP11-44D5.1, MRPS31P5, CARD14, AUNIP, BPIFB1, RP11-632K20.8, MILR1, KLHL8, H3P16, C19orf47, SIN3B, DNAH2, ABC7-42404400C24.1, MSH5, CTD-2179L22.1, AC010733.5, ZNF257, NLRP12, MAP3K13, KLHL26, FHIT, LYL1, TMEM108, SPN, TMPRSS11BNL,
IMMP2L, TMC4, LMX1B, COX19, ARL14EP, RP11-461G12.2, PDE6B, RP11-270M14.1, TNRC6A, AC129778.2, PLEKHD1, ANKRD44, UFC1, PLA2G4C, RP11-339B9.1, CTC-281F24.3, RPS2P44, PRKRA, SNRK, CIMIP5, MT-CYB, PLEKHH1, NRDE2, CDPF1, LHFPL5
